Organism: Homo sapiens
Source: Human Phenotype Ontology gene annotations

Genes with this phenotype in their diseases (4):
- AMOTL1 (angiomotin like 1): craniofaciocardiohepatic syndrome (OMIM:621192, 1/1)
- CASP2 (caspase 2): intellectual developmental disorder, autosomal recessive 80, with variant lissencephaly (OMIM:620653, 1/3)
- CACHD1 (cache domain containing 1): Davis-Wells syndrome (OMIM:621566, 1/2)
- RTTN (rotatin): Microcephalic cortical malformations-short stature due to RTTN deficiency (ORPHA:468631, occasional)

Phenotype: Thin ear helix
Decreased thickness of the helix of the ear.
Identifier: HP:0009905
Parent terms: is a Abnormal helix morphology
